Organism: Homo sapiens
Source: miEAA, miRTarBase mature

microRNAs (47):
hsa-miR-1237-5p hsa-miR-1321 hsa-miR-139-3p hsa-miR-185-3p hsa-miR-1908-5p hsa-miR-1914-3p hsa-miR-2117 hsa-miR-2277-5p hsa-miR-26b-3p hsa-miR-3162-5p hsa-miR-3175 hsa-miR-3178 hsa-miR-3184-5p hsa-miR-423-5p hsa-miR-4273 hsa-miR-4283 hsa-miR-4287 hsa-miR-4292 hsa-miR-4308 hsa-miR-4469 hsa-miR-4488 hsa-miR-4508 hsa-miR-4675 hsa-miR-4685-3p hsa-miR-4687-3p
hsa-miR-4697-5p hsa-miR-4706 hsa-miR-4739 hsa-miR-4741 hsa-miR-4749-5p hsa-miR-4756-5p hsa-miR-483-5p hsa-miR-5194 hsa-miR-6085 hsa-miR-663a hsa-miR-6731-5p hsa-miR-6738-5p hsa-miR-6760-5p hsa-miR-6777-5p hsa-miR-6787-5p hsa-miR-6791-5p hsa-miR-6813-5p hsa-miR-6867-3p hsa-miR-6889-5p hsa-miR-7113-3p hsa-miR-7156-5p hsa-miR-8085

microRNA set: BARHL1
